Lactic Acidemia
Homo sapiens, PathWhiz, Enrichment Map gene sets

Identifier: PW000114

Genes (5):
AGXT AARS2 GPT MPC1 PC
